Transcription factor: SOX3 (SRY-box transcription factor 3)
Species: Homo sapiens
Database: ChEA3 tissue library, breast
Content: genes co-expressed with the factor in samples of this tissue

Co-expressed genes (300):
PITX3, JPH3, SYF2P1, RP11-347H15.6, OR10B1P, RP11-113D6.3, RP11-788A1.1, TOMM22P3, PRSS3P5, AC016696.1, CTBP2P3, WBP1LP11, HTR1A, IFNA5, TSEN15P3, RP11-12D5.3, RPL12P40, RP11-158C21.2, IGHV3-54, KRTAP9-12P, RPL12P45, RP11-457P14.6, RPL30P6, REM2, FKBP4P8,
KRTAP12-4, RP1-144C9.2, ZACNP1, MYO1H, FTLP16, SLC6A18, RP11-758I14.2, RP11-643N23.2, RP5-1014O16.1, AC006326.3, RP4-620E11.5, SDHCP1, SOX21, OR5F2P, SLC22A11, AC114783.1, H1-7, SLC66A2P1, OR7E97P, CNN2P1, CHCHD4P5, NAP1L4P2, KCNV2, PPY, RP11-136I13.1,
OR7A10, RPL23AP3, CLIC4P3, KRT3, RPL6P2, RP11-350E12.5, KRTAP10-12, IL27, KRT18P14, CFL1P8, OR2J3, CD300C, RP6-29D12.2, OR51A5P, OR13J1, RP11-139E19.2, OR6C75, OR10H5, PSMA3P1, HMGN2P21, MTND4P8, GPHB5, GLRA4, TEX44, ACTL7A,
PRM2, RP11-368M16.6, LETM1P2, GEMIN8P3, TRGV5P, GSTM2P1, TMEM59L, KRT35, OR5M3, TSEN2P1, RP11-832N8.1, FKBP4P7, RPL23AP83, AL356806.3, DEFT1P, RPN1, AC005255.6, RPL12P18, RABGEF1, ERVW-2, GK2, RP11-566K19.8, RP11-328P23.2, RP11-320P11.1, RPL36AP33,
CYCSP44, RPL17P35, TRBV7-2, TRBV29OR9-2, MYBPC3, PRM3, CYCSP40, RP11-216M21.8, PHOX2A, CDH16, RP4-673D20.3, SLC29A4P1, LRRC3C, ASIP, PAICSP2, RP11-629P16.1, FAM25BP, TMEM38A, LCN8, OR2AG2, SLC5A11, RP11-388E23.3, ZNRF4, CNIH2, RP11-535I24.2,
RP11-160N1.8, OR8D2, OR6L1P, ATP6V1E1P1, STOML1, SLC25A5P9, MAFA, SUPT20HL1, SPATA31F3, MAPKAPK5P1, RP11-336N8.2, RAB6B, C20orf202, OR7H1P, TRBV20OR9-2, RP11-374M1.10, RP11-767C4.1, GS1-388B5.3, ADGRB2, RPSAP65, NYNRIN, OR7E19P, CTD-2021A8.2, MBL3P, DPF1,
TNP2, RPS17P8, SCRT1, TRBV10-3, CTD-2571E19.3, QRFP, TNFRSF8, KIR2DS4, RP11-415K20.1, OR9Q2, RP11-340I6.5, RP11-203F10.1, OR7E154P, CTD-2195M18.2, OR14K1, SAGE3P, MAGEE2, RPL12P43, C11orf87, EGLN1P1, FTLP4, CYP11B2, SLX9P3, KIF4B, RP11-146D12.5,
RUNDC3B, TARS2P1, ESPNL, AC012354.8, SLC25A47P1, APOBR, SLC6A2, CTD-2026D23.1, RP11-364M6.1, RP11-561N12.5, NKX6-1, OR8R1P, PPP2R2B, ZSCAN1, RPL23AP72, DKKL1P1, OR51V1, RP11-1166P10.6, CDV3P1, SRRM4, CCDC63, GAST, RP11-77O7.1, CDRT15, CCM2L,
SIGLEC20P, YPEL4, CHCT1, CICP11, GPR148, DBX1, VPS37D, BSN, FGD2, IGHV1-24, SCN2B, TRIM60P19, RP4-756H11.4, PHKG1P2, CD40, RPL35AP35, BHLHE23, ALG1L12P, RP11-555K2.2, PRPF40B, ABC12-47964100C23.1, RPL23AP41, PRDM10, LUZP2, RP1-95L4.4,
ARF1P3, RP1-319M7.2, PAICSP3, TEX26, USP17L5, RP11-814E24.3, PROK1, HNRNPDLP4, OR8A1, RP4-593M8.1, RPL23AP12, NPAS4, GPC5, RPS2P1, DNAH17, RP11-478C1.8, TRBV11-3, RP11-613E4.4, CTD-2587H24.1, ABCC6P2, FAM153CP, OR2Y1, RP11-344N17.12, TPT1P8, NTN1,
TEX13D, FAM166AP10, DOCK11P1, SIGLEC1, RCC2P4, HGH1, ATP5MC2P1, SUMO2P3, RP11-740N7.4, ASMT, ERP29P1, SLC22A25, RP11-568K15.2, RP11-219H23.2, ANKRD23, PCMTD1P2, HMGB3P23, RP11-385J1.3, RP11-639F1.3, TMEM179, RP11-149F8.4, SOX8, AC118758.1, NTRK1, ABHD17AP9,
ALX1, DGKG, OR51T1, GARIN5B, SLC25A6P1, RP11-497H16.7, ISM2, SDSL, OR7A15P, HRK, OR1E1, GPR142, OTP, OR1S2, OR4C11, OR10Q2P, WAS, RP11-86K22.1, KASH5, RP11-589C21.2, GHRHR, HSPB9, RPL5P11, TBX4, OR7M1P
